# Sorafenib

Organism: Homo sapiens
Source: DSigDB
Evidence: kinase inhibitor profiling, LINCS panel

Targets (56):
- ABL1 (ABL proto-oncogene 1, non-receptor tyrosine kinase): 0.2% of control activity at 10uM; 5.6% of control activity at 10uM; 0.4% of control activity at 10uM; 1.3% of control activity at 10uM
- AURKB (aurora kinase B): 0.7% of control activity at 10uM
- AXL (AXL receptor tyrosine kinase): 7.8% of control activity at 10uM
- BRAF (B-Raf proto-oncogene, serine/threonine kinase): 0.1% of control activity at 10uM; 1.2% of control activity at 10uM
- CDK14 (cyclin dependent kinase 14): 8.6% of control activity at 10uM
- CDK19 (cyclin dependent kinase 19): 1.4% of control activity at 10uM
- CDK7 (cyclin dependent kinase 7): 4.2% of control activity at 10uM
- CDK8 (cyclin dependent kinase 8): 1.4% of control activity at 10uM
- CDKL2 (cyclin dependent kinase like 2): 0.3% of control activity at 10uM
- CDKL3 (cyclin dependent kinase like 3): 0.6% of control activity at 10uM
- CSF1R (colony stimulating factor 1 receptor): 0.1% of control activity at 10uM
- DDR1 (discoidin domain receptor tyrosine kinase 1): 0.0% of control activity at 10uM
- DDR2 (discoidin domain receptor tyrosine kinase 2): 14.0% of control activity at 10uM
- EPHA3 (EPH receptor A3): 5.6% of control activity at 10uM
- EPHA6 (EPH receptor A6): 9.2% of control activity at 10uM
- EPHA8 (EPH receptor A8): 3.9% of control activity at 10uM
- EPHB6 (EPH receptor B6): 3.0% of control activity at 10uM
- FGFR1 (fibroblast growth factor receptor 1): 5.2% of control activity at 10uM
- FGFR2 (fibroblast growth factor receptor 2): 14.0% of control activity at 10uM
- FLT1 (fms related receptor tyrosine kinase 1): 6.6% of control activity at 10uM
- FLT3 (fms related receptor tyrosine kinase 3): 3.2% of control activity at 10uM; 2.8% of control activity at 10uM; 0.3% of control activity at 10uM; 2.6% of control activity at 10uM
- FLT4 (fms related receptor tyrosine kinase 4): 0.0% of control activity at 10uM
- FRK (fyn related Src family tyrosine kinase): 6.6% of control activity at 10uM
- HIPK1 (homeodomain interacting protein kinase 1): 13.0% of control activity at 10uM
- HIPK2 (homeodomain interacting protein kinase 2): 4.4% of control activity at 10uM
- HIPK3 (homeodomain interacting protein kinase 3): 0.6% of control activity at 10uM
- HIPK4 (homeodomain interacting protein kinase 4): 12.0% of control activity at 10uM
- KDR (kinase insert domain receptor): 0.8% of control activity at 10uM
- KIT (KIT proto-oncogene, receptor tyrosine kinase): 3.6% of control activity at 10uM; 0.0% of control activity at 10uM; 0.1% of control activity at 10uM; 1.1% of control activity at 10uM
- LCK (LCK proto-oncogene, Src family tyrosine kinase): 5.2% of control activity at 10uM
- MAP2K5 (mitogen-activated protein kinase kinase 5): 0.3% of control activity at 10uM
- MAP3K19 (mitogen-activated protein kinase kinase kinase 19): 0.4% of control activity at 10uM
- MAP3K20 (mitogen-activated protein kinase kinase kinase 20): 4.2% of control activity at 10uM
- MAP3K7 (mitogen-activated protein kinase kinase kinase 7): 6.2% of control activity at 10uM
- MAP4K5 (mitogen-activated protein kinase kinase kinase kinase 5): 7.2% of control activity at 10uM
- MAPK11 (mitogen-activated protein kinase 11): 0.2% of control activity at 10uM
- MAPK13 (mitogen-activated protein kinase 13): 7.6% of control activity at 10uM
- MAPK14 (mitogen-activated protein kinase 14): 0.2% of control activity at 10uM
- MAPK15 (mitogen-activated protein kinase 15): 0.9% of control activity at 10uM
- MERTK (MER proto-oncogene, tyrosine kinase): 5.8% of control activity at 10uM
- MKNK1 (MAPK interacting serine/threonine kinase 1): 2.1% of control activity at 10uM
- MKNK2 (MAPK interacting serine/threonine kinase 2): 0.1% of control activity at 10uM
- MUSK (muscle associated receptor tyrosine kinase): 0.1% of control activity at 10uM
- NTRK2 (neurotrophic receptor tyrosine kinase 2): 13.0% of control activity at 10uM
- NTRK3 (neurotrophic receptor tyrosine kinase 3): 0.7% of control activity at 10uM
- PDGFRA (platelet derived growth factor receptor alpha): 0.0% of control activity at 10uM
- PDGFRB (platelet derived growth factor receptor beta): 0.0% of control activity at 10uM
- RAF1 (Raf-1 proto-oncogene, serine/threonine kinase): 0.1% of control activity at 10uM
- RET (ret proto-oncogene): 0.1% of control activity at 10uM; 0.0% of control activity at 10uM
- SLK (STE20 like kinase): 15.0% of control activity at 10uM
- STK10 (serine/threonine kinase 10): 0.0% of control activity at 10uM
- TAOK2 (TAO kinase 2): 1.6% of control activity at 10uM
- TAOK3 (TAO kinase 3): 0.8% of control activity at 10uM
- TEK (TEK receptor tyrosine kinase): 15.0% of control activity at 10uM
- TIE1 (tyrosine kinase with immunoglobulin like and EGF like domains 1): 4.0% of control activity at 10uM
- TTK (TTK protein kinase): 15.0% of control activity at 10uM
